# calcium-dependent cysteine-type endopeptidase activity

Organism: Drosophila melanogaster
Source: Gene Ontology annotations
Aspect: molecular function
Evidence codes: IBA biological aspect of ancestor; IDA direct assay; IEA electronic annotation; IKR key residues; ISS sequence or structural similarity

Catalysis of the hydrolysis of nonterminal peptide bonds in a polypeptide chain by a mechanism using a cysteine residue at the enzyme active center, and requiring the presence of calcium.

Genes annotated directly (3):
- CalpA (Calpain-A): enables, IDA PMID:10446155; IDA (has input cact) PMID:23864715; IDA PMID:32848200; IEA; 1 more
- CalpB (Calpain-B): enables, IDA PMID:10446155; IDA PMID:14614768; IDA PMID:22827336; IEA; 1 more
- sol (small optic lobes): enables, IEA; ISS; IBA

Shown not to apply (1):
- CalpC (Calpain C): enables, IKR PMID:12646209; IBA

Identifier: GO:0004198
Parent terms: is a cysteine-type endopeptidase activity
